Organism: Homo sapiens
Source: MSigDB 2026.2.Hs, GO biological process

Members (7):
SLC17A8, ARL6IP1, ITGB1, PER2, ATP1A2, ARL6IP5, TNF

Gene set: GOBP_REGULATION_OF_L_GLUTAMATE_IMPORT_ACROSS_PLASMA_MEMBRANE
regulation of L-glutamate import across plasma membrane
Exact source: GO:0002036
